# cytoplasmic ribonucleoprotein granule

Organism: Homo sapiens
Source: Harmonizome dataset GO Cellular Component Annotations 2015
Set type: cellular component

A ribonucleoprotein granule located in the cytoplasm. (Gene Ontology, GO_0036464)

Genes (123):
- ACTB (actin beta)
- AGO1 (argonaute RISC component 1)
- AGO2 (argonaute RISC catalytic component 2)
- AGO3 (argonaute RISC catalytic component 3)
- AGO4 (argonaute RISC component 4)
- AJUBA (ajuba LIM protein)
- APOBEC3F (apolipoprotein B mRNA editing enzyme catalytic subunit 3F)
- APOBEC3G (apolipoprotein B mRNA editing enzyme catalytic subunit 3G)
- APOBEC3H (apolipoprotein B mRNA editing enzyme catalytic subunit 3H)
- ASZ1 (ankyrin repeat, SAM and basic leucine zipper domain containing 1)
- ATXN2 (ataxin 2)
- ATXN2L (ataxin 2 like)
- BMAL1 (basic helix-loop-helix ARNT like 1)
- BTBD1 (BTB domain containing 1)
- BTBD2 (BTB domain containing 2)
- BTBD6 (BTB domain containing 6)
- CAPRIN1 (cell cycle associated protein 1)
- CARHSP1 (calcium regulated heat stable protein 1)
- CDC42 (cell division cycle 42)
- CIRBP (cold inducible RNA binding protein)
- CLOCK (clock circadian regulator)
- CNOT1 (CCR4-NOT transcription complex subunit 1)
- CNOT3 (CCR4-NOT transcription complex subunit 3)
- CNOT7 (CCR4-NOT transcription complex subunit 7)
- CNOT9 (CCR4-NOT transcription complex subunit 9)
- CPEB1 (cytoplasmic polyadenylation element binding protein 1)
- DCP1A (decapping mRNA 1A)
- DCP1B (decapping mRNA 1B)
- DCP2 (decapping mRNA 2)
- DDX1 (DEAD-box helicase 1)
- DDX25 (DEAD-box helicase 25)
- DDX3X (DEAD-box helicase 3 X-linked)
- DDX4 (DEAD-box helicase 4)
- DDX6 (DEAD-box helicase 6)
- DHX9 (DExH-box helicase 9)
- DIS3L2 (DIS3 like 3'-5' exoribonuclease 2)
- DYNC1I1 (dynein cytoplasmic 1 intermediate chain 1)
- EDC3 (enhancer of mRNA decapping 3)
- EDC4 (enhancer of mRNA decapping 4)
- EIF2S1 (eukaryotic translation initiation factor 2 subunit alpha)
- EIF4E (eukaryotic translation initiation factor 4E)
- FMR1 (fragile X messenger ribonucleoprotein 1)
- G3BP1 (G3BP stress granule assembly factor 1)
- GRB7 (growth factor receptor bound protein 7)
- HENMT1 (HEN methyltransferase 1)
- HNRNPU (heterogeneous nuclear ribonucleoprotein U)
- IGF2BP1 (insulin like growth factor 2 mRNA binding protein 1)
- INA (internexin neuronal intermediate filament protein alpha)
- IQGAP1 (IQ motif containing GTPase activating protein 1)
- KHSRP (KH-type splicing regulatory protein)
- LARP4B (La ribonucleoprotein 4B)
- LIMD1 (LIM domain containing 1)
- LIN28A (lin-28 RNA binding posttranscriptional regulator A)
- LSM1 (LSM1 homolog, mRNA degradation associated)
- LSM14A (LSM14A mRNA processing body assembly factor)
- LSM6 (LSM6 homolog, U6 small nuclear RNA and mRNA degradation associated)
- MAEL (maelstrom spermatogenic transposon silencer)
- MAPT (microtubule associated protein tau)
- MBNL1 (muscleblind like splicing regulator 1)
- MEX3A (mex-3 RNA binding family member A)
- MEX3B (mex-3 RNA binding family member B)
- MOV10 (Mov10 RNA helicase)
- MYH1 (myosin heavy chain 1)
- NANOS2 (nanos C2HC-type zinc finger 2)
- NANOS3 (nanos C2HC-type zinc finger 3)
- NOCT (nocturnin)
- NUCLEOLIN (nucleolin multifunctional protein)
- OGFOD1 (2-oxoglutarate and iron dependent oxygenase domain containing 1)
- PABPC1 (poly(A) binding protein cytoplasmic 1)
- PABPC4 (poly(A) binding protein cytoplasmic 4)
- PAN2 (poly(A) specific ribonuclease subunit PAN2)
- PAN3 (poly(A) specific ribonuclease subunit PAN3)
- PATL1 (PAT1 homolog 1, processing body mRNA decay factor)
- PATL2 (PAT1 homolog 2)
- PIWIL1 (piwi like RNA-mediated gene silencing 1)
- PIWIL2 (piwi like RNA-mediated gene silencing 2)
- PIWIL4 (piwi like RNA-mediated gene silencing 4)
- PNRC2 (proline rich nuclear receptor coactivator 2)
- POLR2D (RNA polymerase II subunit D)
- POLR2G (RNA polymerase II subunit G)
- PQBP1 (polyglutamine binding protein 1)
- PSMA2 (proteasome 20S subunit alpha 2)
- PSMA4 (proteasome 20S subunit alpha 4)
- PSMA6 (proteasome 20S subunit alpha 6)
- PSMC2 (proteasome 26S subunit, ATPase 2)
- PSMC3 (proteasome 26S subunit, ATPase 3)
- PUM2 (pumilio RNA binding family member 2)
- RAC1 (Rac family small GTPase 1)
- RBM4 (RNA binding motif protein 4)
- RC3H1 (ring finger and CCCH-type domains 1)
- RC3H2 (ring finger and CCCH-type domains 2)
- ROCK2 (Rho associated coiled-coil containing protein kinase 2)
- RPL28 (ribosomal protein L28)
- RPL6 (ribosomal protein L6)
- RPLP0 (ribosomal protein lateral stalk subunit P0)
- RPS4X (ribosomal protein S4 X-linked)
- RPS6 (ribosomal protein S6)
- SQSTM1 (sequestosome 1)
- STAU1 (staufen double-stranded RNA binding protein 1)
- TDRD1 (tudor domain containing 1)
- TDRD5 (tudor domain containing 5)
- TDRD6 (tudor domain containing 6)
- TDRD7 (tudor domain containing 7)
- TDRD9 (tudor domain containing 9)
- TDRKH (tudor and KH domain containing)
- TIA1 (TIA1 cytotoxic granule associated RNA binding protein)
- TIAL1 (TIA1 cytotoxic granule associated RNA binding protein like 1)
- TNRC6A (trinucleotide repeat containing adaptor 6A)
- TNRC6B (trinucleotide repeat containing adaptor 6B)
- TOP1 (DNA topoisomerase I)
- TRIM21 (tripartite motif containing 21)
- TRIM5 (tripartite motif containing 5)
- TRIM71 (tripartite motif containing 71)
- TUBA1A (tubulin alpha 1a)
- TUBB (tubulin beta class I)
- UHMK1 (U2AF homology motif kinase 1)
- UPF1 (UPF1 RNA helicase and ATPase)
- WTIP (WT1 interacting protein)
- XRN1 (5'-3' exoribonuclease 1)
- YBX1 (Y-box binding protein 1)
- YTHDF2 (YTH N6-methyladenosine RNA binding protein F2)
- ZC3H12D (zinc finger CCCH-type containing 12D)
- ZFP36 (ZFP36 zinc finger CCCH-type)

Link: http://amigo.geneontology.org/amigo/term/GO:0036464
